Organism: Homo sapiens
Source: Probes & Drugs

Targets (7):
- PRE2: inhibitor; covalent
- PSMB10 (proteasome 20S subunit beta 10): cellular pActivity 5.4
- PSMB2 (proteasome 20S subunit beta 2): cellular pActivity 7.12
- PSMB5 (proteasome 20S subunit beta 5): cellular pActivity 4.34
- PSMB7 (proteasome 20S subunit beta 7): inhibitor; covalent
- PSMB8 (proteasome 20S subunit beta 8): cellular pActivity 4.24
- PUP1: inhibitor; covalent

Compound: PD193744
